# sarcolemma

Organism: Canis lupus familiaris
Source: Gene Ontology annotations
Aspect: cellular component
Evidence codes: IBA biological aspect of ancestor; IDA direct assay; IEA electronic annotation; ISS sequence or structural similarity

The outer membrane of a muscle cell, consisting of the plasma membrane, a covering basement membrane (about 100 nm thick and sometimes common to more than one fiber), and the associated loose network of collagen fibers.

Genes annotated directly (8):
- ALOX12 (arachidonate 12-lipoxygenase, 12S type): is active in, IBA
- ANXA8L1 (annexin A8-like 1): is active in, IBA
- AQP1 (aquaporin 1): located in, ISS; IEA
- ATP1A1 (ATPase Na+/K+ transporting subunit alpha 1): located in, IEA | is active in, IBA
- DES (desmin): is active in, IBA | located in, IEA; ISS
- DMD (dystrophin): located in, IEA | is active in, IBA
- FXYD1 (FXYD domain containing ion transport regulator 1): located in, IDA PMID:1710217; IDA PMID:9486665; IEA
- PLEC (plectin): is active in, IBA; IEA | located in, IEA

Genes annotated directly: located in, IEA (37):
COL6A1, SGCE, VCL, NOS1, CACNA1C, CIB1, ATP1B1, ANK3, SGCA, AQP4, SLC8A2, CLCN1, COL6A2, DYSF, AHNAK, KCNB1, ATP2B4, MYOT, STAC2, BGN, SLMAP, LAMA2, SCN5A, TRIM72, CACNB2,
DLG1, CDH2, STAC, CACNA1S, CACNG1, SLC8A1, ANXA1, LAMP1, ITGB1, CACNB1, CIB2, LOC489640

Genes annotated directly: is active in, IBA | located in, IEA (20):
RYR2, SYNM, CAV2, SYNC, SNTA1, DAG1, SGCD, PGM5, SGCG, POPDC1, CAV1, SLC8A3, SGCB, SGCZ, POPDC2, CAV3, SSPN, RYR3, RYR1, POPDC3

Further genes annotated to more specific terms (11):
KCNJ2, SCN1A, CACNA2D1, CACNG6, ANK2, ATP1A2, CACNA1D, STBD1, BIN1, SCN2B, REM1

Identifier: GO:0042383
Parent terms: is a plasma membrane
Child terms with annotated genes: T-tubule (25)
